Relations of Saccharomyces cerevisiae MDG1 in curated interaction databases, through Pathway Commons

MDG1 interacts with CCR4 (BioGRID) [PMID 29158339]; NAB2 (BioGRID) [PMID 19840948]; SSA1 (IntAct) [PMID 16429126].